# Slc30a10

Organism: Mus musculus
Source: miEAA, miRTarBase mature

microRNAs (8):
mmu-miR-9-5p, mmu-miR-24-3p, mmu-miR-425-5p, mmu-miR-466i-5p, mmu-miR-466d-5p, mmu-miR-758-3p, mmu-miR-466k, mmu-miR-466l-5p
